Relations of Homo sapiens ABCB5 in MSigDB transcription factor motif sets, through Pathway Commons

ABCB5 has its expression controlled by GATA6; PBX1; POU3F2.